# peroxisome biogenesis disorder 5B

Organism: Homo sapiens
Source: GenCC gene-disease validity submissions

Genes (1):
- PEX2 (peroxisomal biogenesis factor 2): strong (autosomal recessive, Ambry Genetics); strong (autosomal recessive, Labcorp Genetics (formerly Invitae)) PMID:9452066 PMID:10528859; definitive (autosomal recessive, G2P)

Identifier: MONDO:0013933
